lung parenchyma resident eosinophil, lung
Homo sapiens, Human Reference Atlas ASCT+B tables

Located in: immune system of respiratory tract
Organ: lung

Gene markers (5):
PTPRC, CD53, EAR11, CORO1A, EPX

Protein markers (4):
- CCR1 (C-C motif chemokine receptor 1)
- CCR3 (C-C motif chemokine receptor 3)
- CD9 (CD9 molecule)
- PTPRC (protein tyrosine phosphatase receptor type C)
